Organism: Sus scrofa
Source: Gene Ontology annotations
Aspect: molecular function
Evidence codes: IBA biological aspect of ancestor; IEA electronic annotation

Genes annotated directly (1):
- TYMS: enables, IEA; IBA

GO term: thymidylate synthase activity
Catalysis of the reaction: 5,10-methylenetetrahydrofolate + dUMP = 7,8-dihydrofolate + thymidylate.
Identifier: GO:0004799
Parent terms: is a 5,10-methylenetetrahydrofolate-dependent methyltransferase activity
